# positive regulation of branching morphogenesis of a nerve

Organism: Macaca mulatta
Source: Gene Ontology annotations
Aspect: biological process
Evidence codes: IEA electronic annotation

Any process that activates or increases the frequency, rate or extent of branching morphogenesis of a nerve.

Genes annotated directly (1):
- MAP3K13 (mitogen-activated protein kinase kinase kinase 13): involved in, IEA

Identifier: GO:1905492
Synonyms: up regulation of branching morphogenesis of a nerve; up-regulation of branching morphogenesis of a nerve; upregulation of branching morphogenesis of a nerve
Parent terms: is a positive regulation of developmental process; is a positive regulation of multicellular organismal process; is a regulation of branching morphogenesis of a nerve
Regulates: positively regulates branching morphogenesis of a nerve
